morphogen activity
Homo sapiens, Harmonizome dataset GO Molecular Function Annotations 2025

Acts as a trigger for a pattern specification process when present at a specific concentration within a gradient. (Gene Ontology, GO_0016015)

Link: http://amigo.geneontology.org/amigo/term/GO:0016015
Set type: molecular function
Association: gene-molecular function associations from curated gene annotations
Measurement: association by literature curation

Genes (7):
GREM1 CER1 DAND5 LINC02762 SHH NODAL WNT1
